negative regulation of DNA metabolic process
Bos taurus, Gene Ontology annotations

Any process that stops, prevents, or reduces the frequency, rate or extent of the chemical reactions and pathways involving DNA.

Identifier: GO:0051053
Synonyms: down regulation of DNA metabolic process; down-regulation of DNA metabolic process; downregulation of DNA metabolic process; negative regulation of DNA metabolism
Parent terms: is a negative regulation of macromolecule metabolic process; is a negative regulation of nucleobase-containing compound metabolic process; is a regulation of DNA metabolic process
Regulates: negatively regulates DNA metabolic process
Child terms with annotated genes: negative regulation of DNA replication (12); negative regulation of telomere maintenance (19); negative regulation of DNA repair (28); negative regulation of DNA recombination (37); negative regulation of mitochondrial DNA metabolic process (1); negative regulation of DNA catabolic process (2); negative regulation of t-circle formation (2); negative regulation of DNA biosynthetic process (14)
Aspect: biological process
Evidence codes: IEA electronic annotation

Genes annotated directly (2):
- SUB1 (SUB1 regulator of transcription): involved in, IEA
- LIG3 (DNA ligase 3): involved in, IEA

Further genes annotated to more specific terms (79):
UBQLN4 DFFA HMGA2 MAGEF1 H1-7 ERCC6 ERCC1 H1-8 AUNIP MAD2L2 BLM HSF1 EXOSC10 XRCC5 DCP2 TERF2IP TERF2 CDT1 C1QBP MSH3 RIF1 TEN1 FIRRM FIGNL1 ANKRD1
G3N0R6 POT1 RTEL1 TWIST1 PIF1 NBN TP53BP1 TIPIN H1-0 CSNK2A1 RADX TSPYL2 H1-4 MSH6 HNRNPA1 PLK1 H1-2 KAT5 KLHL15 HELB RNF169 CTC1 H1-9 WAPL CYREN
RAD50 H1-10 NUDT16L1 FBH1 DACH1 CGAS TIMELESS TNKS2 H1-3 ENPP7 NIBAN2 RAD17 CDKN1A MSH2 PARPBP GTPBP4 POLQ DYNLL1 ABL1 FBXO5 BCL6 SHLD1 TINF2 SLX4 ATR
NAT10 ACD ERCC4 H1-1
